Organism: Homo sapiens
Source: Enrichr library Rummagene signatures
Set type: gene sets mined from supplementary tables of open-access papers
Resource: https://rummagene.com/

Labelled down (231):
A2M, ABHD4, ABLIM1, ADARB1, ADM2, AEBP1, AGO2, AIF1L, AKR1C1, AKR1C2, AKR1C3, AKR1C4, ALDH2, ANKEF1, AOC2, ARHGAP32, ARRDC3, ATG16L1, ATP6V0A4, AVPI1, BACH1, BACH2, BAIAP2, BMP8A, BMP8B,
BNIP3, CARS1, CBS, CCNT1, CD101, CDC50B, CDK17, CENPW, CHD2, CHRNA10, CILP2, CLIC4, CLN8, CRB3, CUEDC1, CYSLTR1, DCHS1, DDX3X, DEPDC7, DGKD, DLC1, DNAJB4, DNTTIP2, DONSON, DUSP1,
DUSP8, EDA2R, EFNB2, ENTPD7, EXO5, EZR, FBXW7, FGF5, FGFRL1, FHIP1A, FHL2, FLT1, FOS, FOSL1, FTH1, FTL, GABARAPL1, GABARAPL3, GABBR1, GALNT6, GATA2, GCLC, GCLM, GCNT4, GCNT7,
GLIPR1, GOT1, GPR183, GPRASP1, GPSM1, GRB10, GSR, H2BC18, HEPH, HEY2, HLA-DQA1, HLA-DQA2, HLA-DQB1, HLA-DQB2, HOMER1, HOOK1, HOXB9, IBA57, IFNGR2, IGF2BP3, IRF2BP2, IRF2BPL, IRF6, IRGQ, IRS2,
ISCA1, JMJD1C, JOSD1, KBTBD11, KCNJ14, KCNJ15, KCNK7, KCNMB3, KLF4, LDLR, LONRF2, LPAR2, LYPD3, LYSET, MAP1A, MATN1, MCEMP1, MIOS, MOAP1, MPEG1, MST1, MST1L, MYOM2, NAB1, NFKB1,
NFYA, NID1, NLGN3, NPAS2, NPHP4, OLAH, OSGIN1, PALD1, PANX2, PDE7A, PER1, PHF1, PHGDH, PHLDB3, PIWIL2, PLK2, PMEPA1, PNKD, PPIF, PPP2R2D, PROSER2, PSAT1, PTK2, PWWP2B, PYGM,
RAB25, RAB3B, RASAL1, RASD2, RASSF2, RELT, RESF1, RGMB, RIPK4, RIT1, RNF39, RPS6KA2, RUSC2, S1PR1, SACK1G, SDK2, SEC14L2, SERPINE1, SESN2, SH3BP4, SHISA4, SIK1, SLC22A23, SLC35E1, SLC3A2,
SLC43A1, SLC5A10, SLC7A11, SLCO3A1, SMC1B, SMCHD1, SOWAHC, SREBF1, SRXN1, STK26, STKLD1, STX1A, STX1B, SULF2, SUSD4, SV2C, SYAP1, TALDO1, TAMALIN, TET3, TEX14, TGFBR3, TKTL1, TLE2, TLE3,
TLR6, TM6SF1, TMEM268, TNFRSF10A, TNFRSF10B, TNFRSF10C, TNFRSF10D, TNXA, TNXB, TPM4, TRIB3, TSC22D3, TSLP, TSPYL2, TUG1, TXNRD1, TYRO3, VPS37B, WDR26, WNT9A, ZDBF2, ZFP69, ZFR2, ZIK1, ZNF263,
ZNF274, ZNF471, ZNF483, ZNF516, ZNF853, ZNF880

Gene list: PMC4596691-pone.0140049.s006.xlsx-PMA DE genes-Down-regulated
Study: PMC4596691
